Cell type: Stem cells, Adipose
Species: Mus musculus
Database: singleCellBase
Subtypes: Mesenchymal stem cells; Perivascular adipose tissue-derived mesenchymal stem cells
Papers: Perivascular adipose tissue-derived stromal cells contribute to vascular remodeling during aging | Single-Cell RNA-Sequencing and Metabolomics Analyses Reveal the Contribution of Perivascular Adipose Tissue Stem Cells to Vascular Remodeling | KLF4 (Kruppel-Like Factor 4)-Dependent Perivascular Plasticity Contributes to Adipose Tissue inflammation
Tissue: Adipose

Markers, PMID 31087498 (4):
Sca1, Mcam, Thy1, Itgb1

Markers, PMID 31340667 (3):
- Cd34 (CD34 antigen)
- Itgb1 (integrin beta 1 (fibronectin receptor beta))
- Sca1

Markers, PMID 31340667 (3):
- Itgb1 (integrin beta 1 (fibronectin receptor beta))
- Sca1
- Syto16

Markers, PMID 33054397 (2):
Klf45, Pou5f1
